# glucose-galactose malabsorption

Organism: Danio rerio
Source: Alliance of Genome Resources disease annotations
Evidence codes: IEA electronic annotation

A glucose metabolism disease characterized by a defect in glucose and galactose transport across the intestinal brush border, resulting in neonatal onset of life-threatening watery diarrhea and dehydration, that has material basis in homozygous mutation in the SLC5A1 gene on chromosome 22q12.3.

Associated genes (1):
- slc5a1 (solute carrier family 5 member 1): implicated via orthology, IEA based on SLC5A1 (Hsa)

Identifier: DOID:0070563
Synonyms: carbohydrate intolerance; complex carbohydrate intolerance; congenital glucose-galactose malabsorption; DIAR16; diarrhea 16; GGM
Parent terms: is a autosomal recessive disease; is a diarrhea; is a glucose metabolism disease; is a Malabsorption Syndromes
